# Membrane Trafficking

Organism: Homo sapiens
Source: Harmonizome dataset Reactome Pathways 2024
Set type: pathway
Association: protein-pathway associations from curated pathways
Measurement: association by literature curation

Genes (631):
AAK1 ACBD3 ACTB ACTG1 ACTR10 ACTR1A ACTR2 ACTR3 ADRB2 AGFG1 AGPAT3 AGTR1 AKT1 AKT2 AKT3 ALPP ALS2 ALS2CL AMPH ANK1 ANK2 ANK3 ANKRD27 ANKRD28 AP1B1
AP1G1 AP1G2 AP1M1 AP1M2 AP1S1 AP1S2 AP1S3 AP2A1 AP2A2 AP2B1 AP2M1 AP2S1 AP3B1 AP3S1 AP4B1 AP4E1 AP4M1 AP4S1 APOB APP ARCN1 AREG ARF1 ARF3 ARF4
ARF5 ARF6 ARFGAP1 ARFGAP2 ARFGAP3 ARFIP2 ARFRP1 ARL1 ARPC1A ARPC2 ARPC3 ARPC4 ARPC5 ARRB1 ARRB2 ASPSCR1 AVP AVPR2 BET1 BET1L BICD1 BICD2 BIN1 BLOC1S1 BLOC1S3
BLOC1S4 BLOC1S6 BNIP1 BTC C2CD5 CALM1 CAPZA1 CAPZA2 CAPZA3 CAPZB CBL CCZ1 CCZ1B CD3D CD3G CD4 CD55 CD59 CENPE CFTR CHM CHML CHMP2A CHMP2B CHMP3
CHMP4A CHMP4B CHMP4C CHMP5 CHMP6 CHMP7 CHRM2 CLINT1 CLTA CLTB CLTC CLTCL1 CLVS1 CLVS2 CNIH1 CNIH2 CNIH3 COG1 COG2 COG3 COG4 COG5 COG6 COG7 COG8
COL7A1 COPA COPB1 COPB2 COPE COPG1 COPG2 COPS2 COPS3 COPS4 COPS5 COPS6 COPS7A COPS7B COPS8 COPZ1 COPZ2 CPD CSNK1D CTSC CTSZ CTTN CUX1 CYTH1 CYTH2
CYTH3 CYTH4 DAB2 DCTN1 DCTN2 DCTN3 DCTN4 DCTN5 DCTN6 DENND1A DENND1B DENND1C DENND2A DENND2B DENND2C DENND2D DENND3 DENND4A DENND4B DENND4C DENND5A DENND5B DENND6A DENND6B DNAJC6
DNASE2 DNM1 DNM2 DNM3 DTNBP1 DVL2 DYNC1H1 DYNC1I1 DYNC1I2 DYNC1LI1 DYNC1LI2 DYNLL1 DYNLL2 EGF EGFR EPGN EPN1 EPN2 EPS15 EPS15L1 EREG EXOC1 EXOC2 EXOC3 EXOC4
EXOC5 EXOC6 EXOC7 EXOC8 F5 F8 FCHO1 FCHO2 FNBP1 FNBP1L FOLR1 FTH1 FTL FZD4 GABARAP GABARAPL2 GAK GALNT1 GALNT2 GAPVD1 GBF1 GCC1 GCC2 GDI1 GDI2
GGA1 GGA2 GGA3 GJA1 GJA10 GJA3 GJA4 GJA5 GJA8 GJA9 GJB1 GJB2 GJB3 GJB4 GJB5 GJB6 GJB7 GJC1 GJC2 GJD2 GJD3 GJD4 GNS GOLGA1 GOLGA2
GOLGA4 GOLGA5 GOLGB1 GOLIM4 GORASP1 GOSR1 GOSR2 GPS1 GRB2 GRIA1 GRK2 GRK3 HBEGF HGS HIP1 HIP1R HPS1 HPS4 HSPA8 IGF2R IL7R INS ITSN1 ITSN2 KDELR1
KDELR2 KDELR3 KIAA0319 KIF11 KIF12 KIF13B KIF15 KIF16B KIF18A KIF18B KIF19 KIF1A KIF1B KIF1C KIF20A KIF20B KIF21A KIF21B KIF22 KIF23 KIF25 KIF26A KIF26B KIF27 KIF2A
KIF2B KIF2C KIF3A KIF3B KIF3C KIF4A KIF4B KIF5A KIF5B KIF5C KIF6 KIF9 KIFAP3 KIFC1 KIFC2 KLC1 KLC2 KLC3 KLC4 LDLR LDLRAP1 LMAN1 LMAN1L LMAN2 LMAN2L
LNPEP LRP2 M6PR MADD MAN1A1 MAN1A2 MAN1C1 MAN2A1 MAN2A2 MAP1LC3B MCFD2 MIA2 MIA3 MON1A MON1B MVB12A MVB12B MYH9 MYO1C MYO5A MYO6 NAA30 NAA35 NAA38 NAPA
NAPB NAPG NBAS NECAP1 NECAP2 NEDD8 NSF OCRL OPTN PACSIN1 PACSIN2 PACSIN3 PAFAH1B1 PAFAH1B2 PAFAH1B3 PICALM PIK3C2A PIP5K1C PLA2G4A PLA2G6 PLIN3 POLG PPP6C PPP6R1 PPP6R3
PREB PRKAA2 PRKAB1 PRKAB2 PRKAG1 PRKAG2 PRKAG3 PUM1 RAB10 RAB11A RAB11B RAB12 RAB13 RAB14 RAB18 RAB1A RAB1B RAB21 RAB27A RAB27B RAB30 RAB31 RAB32 RAB33A RAB33B
RAB35 RAB36 RAB38 RAB39A RAB39B RAB3A RAB3GAP1 RAB3GAP2 RAB3IL1 RAB3IP RAB41 RAB43 RAB4A RAB5A RAB5B RAB5C RAB6A RAB6B RAB7A RAB7B RAB8A RAB8B RAB9A RAB9B RABEP1
RABEPK RABGAP1 RABGEF1 RAC1 RACGAP1 RALA RALGAPA2 RALGAPB REPS1 REPS2 RGP1 RHOBTB3 RHOQ RIC1 RIN1 RIN2 RIN3 RINL RINT1 RPS27A SAR1B SBF1 SBF2 SCARB2 SCFD1
SCOC SEC13 SEC16A SEC16B SEC22A SEC22B SEC22C SEC23A SEC23IP SEC24A SEC24B SEC24C SEC24D SEC31A SEC31B SERPINA1 SFN SGIP1 SH3D19 SH3GL1 SH3GL2 SH3GL3 SH3KBP1 SLC18A3 SLC2A4
SLC2A8 SNAP23 SNAP29 SNAP91 SNAPIN SNF8 SNX18 SNX2 SNX5 SNX9 SORT1 SPTA1 SPTAN1 SPTB SPTBN1 SPTBN2 SPTBN4 SPTBN5 SRC STAM STAM2 STON1 STON2 STX10 STX16
STX17 STX18 STX4 STX5 STX6 STXBP3 SURF4 SYNJ1 SYNJ2 SYS1 SYT1 SYT11 SYT2 SYT8 SYT9 SYTL1 TACR1 TBC1D1 TBC1D10A TBC1D10B TBC1D10C TBC1D13 TBC1D14 TBC1D15 TBC1D16
TBC1D17 TBC1D2 TBC1D20 TBC1D24 TBC1D25 TBC1D3 TBC1D4 TBC1D7 TBC1D8B TF TFG TFRC TGFA TGOLN2 TJP1 TMED10 TMED2 TMED3 TMED7 TMED9 TMEM115 TMF1 TOR1A TOR1B TPD52
TPD52L1 TRAPPC1 TRAPPC10 TRAPPC11 TRAPPC12 TRAPPC13 TRAPPC2 TRAPPC2L TRAPPC3 TRAPPC4 TRAPPC5 TRAPPC6A TRAPPC6B TRAPPC8 TRAPPC9 TRIP10 TRIP11 TSC1 TSC2 TSG101 TUBA1A TUBA1B TUBA1C TUBA3C TUBA3E
TUBA4A TUBA4B TUBA8 TUBAL3 TUBB1 TUBB2A TUBB2B TUBB3 TUBB4A TUBB4B TUBB6 TUBB8 TUBB8B TXNDC5 UBA52 UBAP1 UBB UBC UBQLN1 UBQLN2 ULK1 USE1 USO1 USP6NL VAMP2
VAMP3 VAMP4 VAMP7 VAMP8 VPS25 VPS28 VPS36 VPS37A VPS37B VPS37C VPS37D VPS45 VPS4A VPS4B VPS51 VPS52 VPS53 VPS54 VTA1 VTI1A WASL WNT5A YIPF6 YKT6 YWHAB
YWHAE YWHAG YWHAH YWHAQ YWHAZ ZW10

Link: https://reactome.org/PathwayBrowser/#/R-HSA-199991
